Organism: Candida albicans SC5314
Source: Gene Ontology annotations
Aspect: cellular component
Evidence codes: IBA biological aspect of ancestor; ISS sequence or structural similarity

Genes annotated directly (1):
- ENO1: part of, ISS PMID:1400228; IBA

GO term: phosphopyruvate hydratase complex
A multimeric enzyme complex, usually a dimer or an octamer, that catalyzes the conversion of 2-phospho-D-glycerate to phosphoenolpyruvate and water.
Identifier: GO:0000015
Synonyms: enolase complex
Parent terms: is a catalytic complex; part of cytosol
